# protein deacetylation (GO:0006476)

Organism: Caenorhabditis elegans
Source: WormEnrichr library Coexpression Predicted GO Biological Process 2018
Set type: genes predicted for the term from their co-expression with genes already linked to it

Genes (62):
- act-2 (Actin-2)
- ani-1 (Anillin-like protein 1)
- ari-1.2 (RBR-type E3 ubiquitin transferase)
- ari-1.4 (Ariadne domain-containing protein;RBR-type E3 ubiquitin transferase)
- bath-42 (BTB and MATH domain-containing protein 42)
- bub-3 (Mitotic checkpoint protein bub-3)
- capg-2 (CAP-G condensin subunit)
- cdk-1 (Cyclin-dependent kinase 1)
- cdl-1 (Histone RNA hairpin-binding protein)
- cfp-1 (CXXC-type zinc finger protein 1)
- crn-1 (Flap endonuclease 1)
- ctf-4 (WDHD1/CFT4 second beta-propeller domain-containing protein)
- cyb-1 (G2/mitotic-specific cyclin-B1)
- cyk-4 (Rac GTPase-activating protein 1)
- drsh-1 (Ribonuclease 3)
- dscc-1 (Sister chromatid cohesion protein DCC1)
- dsh-2 (DiSHevelled related)
- efl-1 (E2F/DP family winged-helix DNA-binding domain-containing protein)
- ergo-1 (Piwi domain-containing protein;Piwi-like protein ergo-1)
- fbxl-2 (F-box domain-containing protein)
- fzy-1 (WD repeat-containing protein fzy-1)
- hel-1 (Spliceosome RNA helicase DDX39B homolog)
- hsr-9 (Protein hsr-9)
- icp-1 (Inner centromere protein ARK-binding domain-containing protein)
- isw-1 (Chromatin-remodeling complex ATPase chain isw-1)
- lex-1 (Tat-binding homolog 7)
- lin-35 (Retinoblastoma-like protein homolog lin-35)
- lin-53 (putative histone-binding protein lin-53)
- lin-54 (CRC domain-containing protein;Protein lin-54)
- lmn-1 (Lamin-1)
- mcm-10 (Protein MCM10 homolog)
- mcm-4 (DNA replication licensing factor mcm-4)
- mcm-7 (DNA replication licensing factor MCM7)
- mis-12 (uncharacterized protein)
- nasp-2 (Tetratricopeptide SHNi-TPR domain-containing protein)
- ndc-80 (Kinetochore protein ndc-80)
- npp-19 (Nucleoporin NUP35)
- pash-1 (DRBM domain-containing protein)
- pcn-1 (Proliferating cell nuclear antigen)
- pig-1 (Maternal embryonic leucine zipper kinase)
- plk-1 (Serine/threonine-protein kinase plk-1)
- pri-1 (DNA primase small subunit)
- rad-51 (DNA repair protein RAD51 homolog)
- rfc-3 (Replication factor C subunit 3)
- rnr-1 (Ribonucleoside-diphosphate reductase large subunit)
- rpa-1 (putative replication factor A 73 kDa subunit)
- rpa-2 (Replication protein A C-terminal domain-containing protein)
- san-1 (BUB1 N-terminal domain-containing protein)
- skp-1 (mammalian SKIP (Ski interacting protein) homolog)
- slx-1 (Structure-specific endonuclease subunit SLX1 homolog)
- spt-16 (FACT complex subunit spt-16)
- swsn-2.2 (SWI/SNF chromatin-remodeling accessory subunit 2)
- T07F8.4 (ELM2 domain-containing protein)
- T19H12.2 (Acidic leucine-rich nuclear phosphoprotein 32-related protein 2)
- taf-6.1 (TAF (TBP-associated transcription factor) family;TAF6 C-terminal HEAT repeat domain-containing protein;Transcription initiation factor TFIID subunit 6)
- tba-1 (Tubulin alpha chain)
- tdp-1 (Tar DNA-binding protein homolog 1)
- tftc-3 (TPR_REGION domain-containing protein)
- tsp-12 (Tetraspanin-12)
- ung-1 (Uracil-DNA glycosylase)
- wdr-5.1 (WD repeat-containing protein wdr-5.1)
- zen-4 (Kinesin-like protein)
